# ventricular cardiac muscle cell action potential (GO:0086005)

Organism: Homo sapiens
Source: miEAA, GO Annotations indirect mature

microRNAs (151):
hsa-let-7c-5p, hsa-miR-1-3p, hsa-miR-1205, hsa-miR-122-5p, hsa-miR-1228-3p, hsa-miR-124-3p, hsa-miR-1247-3p, hsa-miR-1253, hsa-miR-1275, hsa-miR-1285-3p, hsa-miR-1286, hsa-miR-1288-3p, hsa-miR-1296-5p, hsa-miR-133a-3p, hsa-miR-133b, hsa-miR-142-3p, hsa-miR-143-5p, hsa-miR-17-5p, hsa-miR-181a-5p, hsa-miR-1827, hsa-miR-186-5p, hsa-miR-190a-3p, hsa-miR-1910-3p, hsa-miR-192-5p, hsa-miR-196a-3p,
hsa-miR-200c-5p, hsa-miR-21-5p, hsa-miR-210-3p, hsa-miR-214-5p, hsa-miR-222-3p, hsa-miR-24-3p, hsa-miR-2467-3p, hsa-miR-25-3p, hsa-miR-28-5p, hsa-miR-302a-5p, hsa-miR-30a-5p, hsa-miR-3120-5p, hsa-miR-3139, hsa-miR-3160-3p, hsa-miR-3187-5p, hsa-miR-328-3p, hsa-miR-335-5p, hsa-miR-34a-5p, hsa-miR-361-3p, hsa-miR-3612, hsa-miR-3677-5p, hsa-miR-3689d, hsa-miR-376c-3p, hsa-miR-377-5p, hsa-miR-3924,
hsa-miR-423-5p, hsa-miR-4257, hsa-miR-4281, hsa-miR-4284, hsa-miR-4418, hsa-miR-4426, hsa-miR-4434, hsa-miR-4446-3p, hsa-miR-4447, hsa-miR-4472, hsa-miR-4487, hsa-miR-4492, hsa-miR-4498, hsa-miR-4505, hsa-miR-4516, hsa-miR-4525, hsa-miR-4537, hsa-miR-455-3p, hsa-miR-4647, hsa-miR-4662b, hsa-miR-4665-5p, hsa-miR-4668-5p, hsa-miR-4695-5p, hsa-miR-4710, hsa-miR-4722-5p,
hsa-miR-4723-5p, hsa-miR-4731-5p, hsa-miR-4743-3p, hsa-miR-4743-5p, hsa-miR-4768-3p, hsa-miR-4778-5p, hsa-miR-4786-3p, hsa-miR-4796-3p, hsa-miR-5001-5p, hsa-miR-5010-5p, hsa-miR-5011-5p, hsa-miR-509-3-5p, hsa-miR-509-5p, hsa-miR-5186, hsa-miR-5189-5p, hsa-miR-548az-5p, hsa-miR-548c-3p, hsa-miR-548t-5p, hsa-miR-550a-3p, hsa-miR-558, hsa-miR-5693, hsa-miR-5698, hsa-miR-5703, hsa-miR-5787, hsa-miR-6085,
hsa-miR-6086, hsa-miR-612, hsa-miR-6134, hsa-miR-625-5p, hsa-miR-637, hsa-miR-647, hsa-miR-6499-3p, hsa-miR-650, hsa-miR-6504-3p, hsa-miR-6511a-5p, hsa-miR-6514-3p, hsa-miR-6516-5p, hsa-miR-656-3p, hsa-miR-661, hsa-miR-665, hsa-miR-6751-5p, hsa-miR-6752-5p, hsa-miR-6776-5p, hsa-miR-6799-5p, hsa-miR-6803-5p, hsa-miR-6807-5p, hsa-miR-6811-3p, hsa-miR-6814-5p, hsa-miR-6825-3p, hsa-miR-6825-5p,
hsa-miR-6835-5p, hsa-miR-6840-3p, hsa-miR-6842-5p, hsa-miR-6847-3p, hsa-miR-6851-5p, hsa-miR-6860, hsa-miR-6870-5p, hsa-miR-6880-5p, hsa-miR-6888-3p, hsa-miR-7-5p, hsa-miR-708-5p, hsa-miR-7106-5p, hsa-miR-7110-5p, hsa-miR-7111-5p, hsa-miR-744-5p, hsa-miR-762, hsa-miR-765, hsa-miR-7843-3p, hsa-miR-7847-3p, hsa-miR-7855-5p, hsa-miR-7977, hsa-miR-873-5p, hsa-miR-877-3p, hsa-miR-92a-2-5p, hsa-miR-93-3p,
hsa-miR-939-3p
